# GO0051082 unfolded protein binding

Organism: Homo sapiens
Source: miEAA, miRWalk GO mature

microRNAs (141):
- hsa-miR-3200-3p
- hsa-miR-361-5p
- hsa-miR-23a-3p
- hsa-miR-625-5p
- hsa-miR-193b-3p
- hsa-miR-215-5p
- hsa-miR-1-3p
- hsa-miR-148a-3p
- hsa-miR-93-3p
- hsa-miR-1180-3p
- hsa-miR-324-3p
- hsa-miR-218-5p
- hsa-miR-125a-5p
- hsa-miR-17-5p
- hsa-miR-125b-5p
- hsa-miR-92b-3p
- hsa-miR-3943
- hsa-miR-935
- hsa-miR-652-3p
- hsa-miR-375-3p
- hsa-miR-197-3p
- hsa-miR-320a-3p
- hsa-miR-146b-5p
- hsa-miR-124-3p
- hsa-miR-642a-5p
- hsa-miR-31-3p
- hsa-miR-1227-3p
- hsa-miR-505-3p
- hsa-miR-501-5p
- hsa-miR-29c-3p
- hsa-miR-378a-5p
- hsa-miR-130b-3p
- hsa-miR-196a-5p
- hsa-miR-181b-5p
- hsa-miR-185-5p
- hsa-miR-423-3p
- hsa-miR-1296-5p
- hsa-miR-26a-5p
- hsa-miR-122-5p
- hsa-miR-326
- hsa-miR-10a-5p
- hsa-miR-92a-3p
- hsa-miR-19b-3p
- hsa-miR-30c-2-3p
- hsa-miR-30e-5p
- hsa-miR-421
- hsa-miR-760
- hsa-miR-330-5p
- hsa-miR-221-3p
- hsa-let-7e-5p
- hsa-miR-222-3p
- hsa-miR-22-3p
- hsa-miR-7-5p
- hsa-miR-214-3p
- hsa-miR-484
- hsa-let-7d-5p
- hsa-miR-210-3p
- hsa-miR-296-3p
- hsa-miR-503-5p
- hsa-miR-18a-5p
- hsa-miR-93-5p
- hsa-miR-615-3p
- hsa-miR-550a-3p
- hsa-miR-17-3p
- hsa-miR-181d-5p
- hsa-miR-342-5p
- hsa-miR-18a-3p
- hsa-miR-301a-3p
- hsa-let-7c-5p
- hsa-miR-31-5p
- hsa-miR-29a-3p
- hsa-miR-425-5p
- hsa-miR-361-3p
- hsa-miR-130b-5p
- hsa-miR-3615
- hsa-miR-151a-5p
- hsa-miR-181a-5p
- hsa-miR-365a-3p
- hsa-miR-99a-5p
- hsa-miR-30d-5p
- hsa-miR-23b-3p
- hsa-miR-103a-3p
- hsa-miR-15a-5p
- hsa-miR-331-3p
- hsa-miR-149-5p
- hsa-miR-186-5p
- hsa-miR-423-5p
- hsa-miR-335-5p
- hsa-miR-30c-1-3p
- hsa-miR-339-5p
- hsa-miR-590-3p
- hsa-miR-1226-3p
- hsa-miR-455-3p
- hsa-miR-204-5p
- hsa-miR-20a-5p
- hsa-miR-27a-3p
- hsa-miR-29b-3p
- hsa-miR-1914-5p
- hsa-miR-25-3p
- hsa-miR-1260b
- hsa-miR-24-3p
- hsa-miR-34a-5p
- hsa-miR-155-5p
- hsa-miR-1229-3p
- hsa-miR-424-5p
- hsa-miR-26b-5p
- hsa-miR-1301-3p
- hsa-miR-32-5p
- hsa-miR-10b-5p
- hsa-miR-877-5p
- hsa-miR-183-5p
- hsa-miR-598-3p
- hsa-miR-769-3p
- hsa-miR-223-3p
- hsa-miR-106b-3p
- hsa-miR-33a-5p
- hsa-miR-3663-3p
- hsa-miR-877-3p
- hsa-miR-342-3p
- hsa-miR-148b-3p
- hsa-miR-425-3p
- hsa-miR-940
- hsa-miR-378a-3p
- hsa-miR-30a-5p
- hsa-miR-16-5p
- hsa-miR-21-5p
- hsa-miR-30c-5p
- hsa-miR-320b
- hsa-miR-98-5p
- hsa-miR-128-3p
- hsa-let-7b-5p
- hsa-miR-1307-3p
- hsa-miR-15b-5p
- hsa-miR-192-5p
- hsa-miR-328-3p
- hsa-miR-140-3p
- hsa-miR-100-5p
- hsa-miR-106b-5p
- hsa-miR-744-5p
- hsa-miR-324-5p
- hsa-miR-142-3p
